Cell type: Neural progenitor cell, Undefined
Species: Homo sapiens
Database: CellMarker 2.0
Cell Ontology: CL:0011020
Papers: Cross-Comparison of Human iPSC Motor Neuron Models of Familial and Sporadic ALS Reveals Early and Convergent Transcriptomic Disease Signatures. Cell systems 2021 (PMID 33382996)
Tissue: Undefined
Condition: normal

Marker genes (1):
- SOX2 (SRY-box transcription factor 2): experiment (PMID 33382996)
